Organism: Homo sapiens
Source: Probes & Drugs

Targets (4):
- ABL1 (ABL proto-oncogene 1, non-receptor tyrosine kinase): biochemical pActivity 6.75
- CDK1 (cyclin dependent kinase 1): biochemical pActivity 6.7
- EGFR (epidermal growth factor receptor): biochemical pActivity 7.58; cellular pActivity 5.82
- SRC (SRC proto-oncogene, non-receptor tyrosine kinase): biochemical pActivity 8.7

Compound: PD085187
